Disease: leukodystrophy
Species: Mus musculus
Database: Rat Genome Database disease ontology annotations
Description: A cerebral degeneration characterized by dysfunction of the white matter of the brain.
Identifier: DOID:10579
Parent terms: is a cerebral degeneration
Child terms with annotated genes: adult onset demyelinating leukodystrophy (5); hypomyelinating leukodystrophy (37); leukoencephalopathy with vanishing white matter (7); progressive leukoencephalopathy with ovarian failure (1); adult-onset leukoencephalopathy without lacunae (1); early childhood-onset progressive leukodystrophy (1); autosomal dominant adult-onset leukodystrophy without amyloid angiopathy (1); leukodystrophy and cerebellar atrophy (1); spastic ataxia 8 (1); megalencephalic leukoencephalopathy with subcortical cysts (4); adult-onset leukoencephalopathy with axonal spheroids and pigmented glia (2); retinal dystrophy with leukodystrophy (1); RNASET2-deficient cystic leukoencephalopathy (1); adrenoleukodystrophy (13); CADASIL (2); Canavan disease (5); Alexander disease (1); Childhood-Onset Remitting Leukodystrophy (1); Hereditary Diffuse Leukoencephalopathy with Spheroids 2 (1); LEUKODYSTROPHY AND ACQUIRED MICROCEPHALY WITH OR WITHOUT DYSTONIA (1)
Evidence codes: IAGP association of genotype and phenotype; ISO sequence orthology

Genes annotated directly (46):
- Aars2 (alanyl-tRNA synthetase 2, mitochondrial): ISO from ClinVar PMID:21549344
- Abcd1 (ATP-binding cassette, sub-family D member 1): ISO from ClinVar PMID:11102997
- Adgrg1 (adhesion G protein-coupled receptor G1): ISO from ClinVar PMID:18414213
- Afg3l2 (AFG3-like AAA ATPase 2): ISO from ClinVar PMID:25741868
- Aldh5a1 (aldhehyde dehydrogenase family 5, subfamily A1): ISO from ClinVar PMID:17576681
- Alg3 (ALG3 alpha-1,3- mannosyltransferase): ISO from ClinVar PMID:25741868
- Arsa (arylsulfatase A): ISO from ClinVar PMID:11777924
- Cbs (cystathionine beta-synthase): ISO from ClinVar PMID:10338090
- Clcn2 (chloride channel, voltage-sensitive 2): IAGP from MouseDO
- Col4a1 (collagen, type IV, alpha 1): ISO from ClinVar PMID:25741868
- Cpt2 (carnitine palmitoyltransferase 2): ISO from ClinVar PMID:10090476
- Csf1r (colony stimulating factor 1 receptor): ISO from ClinVar PMID:22197934
- Cst3 (cystatin C): ISO from ClinVar PMID:25741868
- Cyp27a1 (cytochrome P450, family 27, subfamily a, polypeptide 1): ISO from ClinVar PMID:10406988
- Dars1 (aspartyl-tRNA synthetase 1): ISO from ClinVar PMID:25527264
- Dars2 (aspartyl-tRNA synthetase 2 (mitochondrial)): ISO from ClinVar PMID:16199547
- Degs1 (delta 4-desaturase, sphingolipid 1): ISO from ClinVar PMID:25741868
- Eif2b1 (eukaryotic translation initiation factor 2B, subunit alpha): ISO from ClinVar PMID:25741868
- Eif2b5 (eukaryotic translation initiation factor 2B, subunit 5 epsilon): ISO from ClinVar PMID:25741868
- Ep300 (E1A binding protein p300): ISO from ClinVar PMID:25741868
- Ercc6 (excision repair cross-complementing rodent repair deficiency, complementation group 6): ISO from ClinVar PMID:18628313
- Fuca1 (fucosidase, alpha-L- 1, tissue): ISO from ClinVar PMID:10094192
- Gbe1 (1,4-alpha-glucan branching enzyme 1): ISO from ClinVar PMID:25741868
- Kars1 (lysyl-tRNA synthetase 1): ISO from ClinVar PMID:25741868
- Lamb1 (laminin B1): ISO from ClinVar PMID:25741868
- Med12 (mediator complex subunit 12): ISO from ClinVar PMID:25741868
- Med13l (mediator complex subunit 13-like): ISO from ClinVar PMID:25741868
- Mthfr (methylenetetrahydrofolate reductase): ISO from ClinVar PMID:25741868
- Mvk (mevalonate kinase): ISO from ClinVar PMID:11313769
- Ndufb11 (NADH:ubiquinone oxidoreductase subunit B11): ISO from ClinVar PMID:25741868
- Pex6 (peroxisomal biogenesis factor 6): ISO from ClinVar PMID:25741868
- Polg (polymerase (DNA directed), gamma): ISO from ClinVar PMID:15477547
- Polr3a (polymerase (RNA) III (DNA directed) polypeptide A): ISO from ClinVar PMID:16199547
- Polr3b (polymerase (RNA) III (DNA directed) polypeptide B): ISO from ClinVar PMID:22036171
- Pycr2 (pyrroline-5-carboxylate reductase family, member 2): ISO from ClinVar PMID:25741868
- Rars1 (arginyl-tRNA synthetase 1): ISO from ClinVar PMID:25741868
- Rnaseh2b (ribonuclease H2, subunit B): ISO from ClinVar PMID:16845400
- Rps6ka3 (ribosomal protein S6 kinase A3): ISO from ClinVar PMID:16879200
- Scp2 (sterol carrier protein 2, liver): ISO from ClinVar PMID:25741868
- Sdhaf1 (succinate dehydrogenase complex assembly factor 1): ISO from ClinVar PMID:25741868
- Slc25a10 (solute carrier family 25 (mitochondrial carrier, dicarboxylate transporter), member 10): ISO from ClinVar PMID:25741868
- Spg11 (SPG11, spatacsin vesicle trafficking associated): ISO from ClinVar PMID:18079167
- Stxbp1 (syntaxin binding protein 1): ISO from ClinVar PMID:19557857
- Tardbp (TAR DNA binding protein): ISO from ClinVar PMID:18802454
- Th (tyrosine hydroxylase): ISO from ClinVar PMID:25741868
- Tubb4a (tubulin, beta 4A class IVA): ISO from ClinVar PMID:24785942

Genes annotated directly: ISO from ClinVar (4):
U2af2 Acer3 Rnf216 Lsm7

Further genes annotated to more specific terms (67):
Mmp10, Hikeshi, Mmp9, Tmem63a, Tgfbr2, Elmod3, Polr3k, Plekhg2, Eif2b3, Hycc1, Acox1, Polr1c, Pex5, Eif2b4, Nkx6-2, Pex13, Tymp, Fezf2, Tmem106b, Fbp2, Hmox1, Cnp, Vps11, Mal, Rag1,
Acsbg1, Aimp1, Eif2b2, Chek2, Slc35b2, Mlc1, Stag3, Plp1, Acbd5, Adar, Aars1, Mmp2, Eprs1, Aimp2, Sod2, Glud1, Gjc2, Pex26, Spata22, Ufm1, Cspg4, Gcdh, Hspd1, Ifng, Polr1a,
Atp11a, Aqp4, Arhgef6, Htra1, Gprc5b, Rnaset2a, Huwe1, Hepacam, Tmem163, Notch3, Gfap, Aspa, Rnf220, Cldn11, Lmnb1, Cdh1, Timp1
